Set: PMC10339029-DataSheet2.PDF-0-FOXP2 FOXP2
Species: Homo sapiens
Database: Enrichr library Rummagene transcription factors
Study: PMC10339029
Set type: gene sets mined from supplementary tables of open-access papers
Resource: https://rummagene.com/

Genes (50):
IMPDH2, HSPB1, CREBBP, TGM3, LDHB, EPRS1, TGM4, SUMO1, MTOR, F13A1, PABPN1, PPP2R2B, DLD, DNAJB1, NME6, GRIN2B, TGM7, PKLR, LDHA, TGM1, IGF1, MTRR, FMO3, GLUD2, NCOA3,
SLC38A1, SOD1, TH, PFAS, DNAJA1, GLUD1, STUB1, PML, RARS1, RBM17, CAT, SLC16A10, ALDH18A1, ARG2, F2, MSN, SLC38A2, LDHC, MSRA, MDH2, GPT2, TGM2, NMNAT1, SMUG1, DARS1
